Gene list: Hepatocellular Carcinoma
Species: Homo sapiens
Database: Enrichr library Elsevier Pathway Collection
Set type: genes taking part in a curated pathway
Resource: http://www.transgene.ru/disease-pathways/

Genes (112):
MYC, VEGFA, IGF1, MET, FOXO1, SMAD3, NRG1, JAG2, CDK6, MAP2K2, VEGFC, MAP2K1, BCL2L1, DLL1, PDGFRA, MAP2K4, E2F1, MAPK10, SHC1, BAD, KAT2B, EGFR, KDR, MAPK1, FOXO3,
CSNK1A1, MAPK8, HGF, AKT1, TADA3, MTOR, IGF2, SOS1, KAT2A, PDGFB, ERBB2, JUN, CDK2, GSK3B, CDK4, BRAF, IGF1R, GRB2, LRP6, PIK3R1, GAB1, LEF1, EP300, TGFA, NOTCH1,
FLT4, MAPK3, CDKN1B, HIF1A, KRAS, ERBB4, CDKN2A, CASP9, DLL4, EGF, TCF4, IRS1, JAK2, SRC, CYCS, SP1, STAT5A, MAP2K3, JAG1, STAT3, PIK3CA, PDGFA, TGFB1, DVL1, SMAD2,
KLF6, JAK1, TADA2A, MAP3K5, APAF1, BAX, VEGFD, ERBB3, PDPK1, MDM2, TGFBR1, PDGFRB, CREB1, SMAD4, TP53, FLT1, CREBBP, RB1, HRAS, HBEGF, BCL2, CDKN1A, PTEN, FZD7, LRP5,
CTNNB1, FOS, ADAM17, MAPK9, INS, APC, PDGFD, CASP3, RUNX3, AXIN1, MYSM1, PDGFC
